Organism: Rattus norvegicus
Source: Alliance of Genome Resources disease annotations
Evidence codes: IEA electronic annotation

Associated genes (1):
- Cyfip2 (cytoplasmic FMR1 interacting protein 2): implicated via orthology, IEA based on CYFIP2 (Hsa)

Disease: developmental and epileptic encephalopathy 65
A developmental and epileptic encephalopathy characterized by onset in the first months to years of life of various types of intractable seizures, severe to profound psychomotor developmental delay, and mild facial dysmorphism that has material basis in heterozygous mutation in the CYFIP2 gene on chromosome 5q33.
Identifier: DOID:0080430
Synonyms: CYFIP2-related condition; CYFIP2-RELATED NEURODEVELOPMENTAL DISORDER; DEE65; early infantile epileptic encephalopathy 65; EIEE65
Parent terms: is a early infantile epileptic encephalopathy; is a autosomal dominant disease; is a developmental and epileptic encephalopathy
